Organism: Homo sapiens
Source: GenCC gene-disease validity submissions

Genes (1):
- PRKD1 (protein kinase D1): moderate (autosomal dominant, Ambry Genetics); strong (autosomal dominant, Labcorp Genetics (formerly Invitae)) PMID:19303466 PMID:21441262; strong (autosomal dominant, PanelApp Australia) PMID:25713110 PMID:27479907; definitive (autosomal dominant, G2P) PMID:27479907 PMID:32817298; 1 more

Disease: congenital heart defects and ectodermal dysplasia
Identifier: MONDO:0044303
